Gene list: Ziprasidone
Species: Homo sapiens
Database: Enrichr library MAGMA Drugs and Diseases
Set type: genes mapped to variants associated with a trait
Resource: https://github.com/nybell/drugsets/tree/main/DATA/GENESETS

Genes (34):
ADRA1A, ADRA1B, ADRA2A, ADRA2B, ADRA2C, ADRB1, AR, CHRM1, CHRM2, CHRM3, CHRM4, CHRM5, CHRNA7, CYP3A5, DRD1, DRD2, DRD3, DRD4, DRD5, EHMT2, EIF2AK4, HRH1, HTR1A, HTR1B, HTR1D,
HTR1E, HTR2A, HTR2C, HTR3A, HTR6, HTR7, MC4R, RGS4, SLC6A4
